Organism: Drosophila melanogaster
Source: FlyBase gene groups

Members (3):
- CG31495 (uncharacterized protein)
- comt (comatose)
- Nsf2

Gene group: N-ethylmaleimide-sensitive factors (NSF)
Identifier: FBgg0000114
Parent terms: subgroup of Atpases (ATPASE)
